L-aspartate transmembrane transporter activity
Bos taurus, Gene Ontology annotations

Enables the transfer of L-aspartate from one side of a membrane to the other. L-aspartate is the anion derived from aspartic acid.

Identifier: GO:0015183
Parent terms: is a acidic amino acid transmembrane transporter activity; is a L-amino acid transmembrane transporter activity; is a C4-dicarboxylate transmembrane transporter activity
Child terms with annotated genes: aspartate:glutamate, proton antiporter activity (2)
Aspect: molecular function
Evidence codes: IBA biological aspect of ancestor; IEA electronic annotation; ISS sequence or structural similarity

Genes annotated directly (5):
- SLC25A22 (solute carrier family 25 member 22): enables, IBA
- SLC1A4 (solute carrier family 1 member 4): enables, IBA
- SLC1A1 (solute carrier family 1 member 1): enables, IEA
- UCP2 (uncoupling protein 2): enables, ISS; IEA
- SLC1A5 (solute carrier family 1 member 5): enables, IBA

Further genes annotated to more specific terms (2):
- SLC25A12 (solute carrier family 25 member 12)
- SLC25A13 (solute carrier family 25 member 13)
